tetrapyrrole biosynthetic process
Drosophila melanogaster, Gene Ontology annotations

The chemical reactions and pathways leading to the formation of tetrapyrroles, natural pigments containing four pyrrole rings joined by one-carbon units linking position 2 of one pyrrole ring to position 5 of the next.

Identifier: GO:0033014
Synonyms: tetrapyrrole anabolism; tetrapyrrole biosynthesis; tetrapyrrole formation; tetrapyrrole synthesis
Parent terms: is a biosynthetic process; is a tetrapyrrole metabolic process
Child terms with annotated genes: porphyrin-containing compound biosynthetic process (14)
Aspect: biological process
Evidence codes: IEA electronic annotation

Genes annotated directly: involved in, IEA (5):
- Pbgs (Porphobilinogen synthase)
- Uros2 (Uroporphyrinogen III synthase 2)
- Alas (Aminolevulinate synthase)
- Uros1 (Uroporphyrinogen III synthase 1)
- Hmbs (Hydroxymethylbilane synthase)

Further genes annotated to more specific terms (9):
HisT, CG3803, fh, FeCH, Ppox, Coprox, Cox10, CG5532, Urod
